# endonuclease activity (GO:0004519)

Organism: Caenorhabditis elegans
Source: WormEnrichr library GO Molecular Function GeneRIF
Set type: genes linked to the term through PubMed papers that mention both

Genes (29):
- alg-1 (Protein argonaute-1)
- ain-2 (ALG-1)
- cps-6 (Endonuclease G, mitochondrial)
- dcap-2 (m7GpppN-mRNA hydrolase dcap-2)
- xrn-2 (5'-3' exoribonuclease 2 homolog)
- dcap-1 (mRNA-decapping enzyme 1)
- nhl-2 (B box-type domain-containing protein)
- sid-1 (Systemic RNA interference defective protein 1)
- lem-3 (Ankyrin repeat and LEM domain-containing protein 1 homolog)
- alg-2 (Protein argonaute-1)
- crn-4 (3'-5' exonuclease crn-4)
- ain-1 (ALG-1 INteracting protein)
- trx-1 (Thioredoxin-1)
- nth-1 (Endonuclease III homolog)
- nuc-1 (Deoxyribonuclease-2)
- exo-3 (DNA-(apurinic or apyrimidinic site) endonuclease;exodeoxyribonuclease III)
- rde-8 (RNase NYN domain-containing protein)
- rde-1 (Piwi domain-containing protein)
- prg-1 (Piwi-like protein 1)
- cep-1 (Transcription factor cep-1)
- let-7 (ncRNA)
- apn-1 (Apurinic-apyrimidinic endonuclease)
- rack-1 (Small ribosomal subunit protein RACK1)
- C01G10.10 (putative tRNA N6-adenosine threonylcarbamoyltransferase, mitochondrial)
- hen-1 (HEsitatioN behavior)
- dcs-1 (5'-(N(7)-methyl 5'-triphosphoguanosine)-;m7GpppX diphosphatase)
- pash-1 (DRBM domain-containing protein)
- slx-1 (Structure-specific endonuclease subunit SLX1 homolog)
- mir-35 (ncRNA)
